Rh isoimmunization
Drosophila melanogaster, Alliance of Genome Resources disease annotations

Identifier: DOID:4175
Synonyms: maternal alloimmunization; pregnancy induced alloimmunization; Rh incompatibility affecting management of mother
Parent terms: is a blood group incompatibility; is a hematopoietic system disease
Evidence codes: IEA electronic annotation

Associated genes (1):
- Rh50 (Rh50): implicated via orthology, IEA based on RHD (Hsa)
